# PLOD1

Organism: Homo sapiens
Source: miEAA, miRTarBase mature

microRNAs (7):
- hsa-miR-484
- hsa-let-7a-5p
- hsa-miR-124-3p
- hsa-miR-192-5p
- hsa-miR-215-5p
- hsa-miR-149-5p
- hsa-miR-23b-3p
